magnesium ion binding
Escherichia coli K-12, Gene Ontology annotations

Binding to a magnesium (Mg) ion.

Identifier: GO:0000287
Synonyms: magnesium binding; Mg binding
Parent terms: is a metal ion binding
Aspect: molecular function
Evidence codes: EXP inferred from experiment; IBA biological aspect of ancestor; IDA direct assay; IEA electronic annotation; IMP mutant phenotype

Genes annotated directly (131):
- folK (2-amino-4-hydroxy-6-hydroxymethyldihydropteridine diphosphokinase): enables, IDA PMID:10825540
- zntB (Zn(2(+)):H(+) symporter): enables, IBA
- gmm (GDP-mannose mannosyl hydrolase): enables, IMP PMID:12196023; IDA PMID:15274914; IDA PMID:16981689; IEA
- menF (isochorismate synthase MenF): enables, IDA PMID:18453696; IEA
- phoA (alkaline phosphatase): enables, IDA PMID:3910843
- rffH (glucose-1-phosphate thymidylyltransferase 2): enables, IDA PMID:12171937
- ycjU (beta-phosphoglucomutase): enables, IDA PMID:16990279; IEA
- rnt (ribonuclease T): enables, IDA PMID:3888994; IEA
- dhaL (dihydroxyacetone kinase subunit L): enables, IDA PMID:16647083; IDA PMID:24440518
- murC (UDP-N-acetylmuramate--L-alanine ligase): enables, IDA PMID:17139082
- speD (S-adenosylmethionine decarboxylase proenzyme): enables, IDA PMID:6749853
- ybiV (sugar phosphatase YbiV): enables, IDA PMID:16990279; IBA; IEA
- ybhA (pyridoxal phosphate/fructose-1,6-bisphosphate phosphatase): enables, IDA PMID:16990279; IBA; IEA
- aceK (isocitrate dehydrogenase kinase/phosphatase): enables, IDA PMID:30311020
- bioD (dethiobiotin synthetase): enables, IDA PMID:7669756; IDA PMID:8591031; IEA
- gcd (quinoprotein glucose dehydrogenase): enables, IDA PMID:12686133
- oxc (oxalyl-CoA decarboxylase): enables, IDA PMID:20553497; IEA
- pyrG (CTP synthetase): enables, IDA PMID:16216072; IDA PMID:8385490
- cheY (chemotaxis protein CheY): enables, IDA PMID:8176739
- ispD (2-C-methyl-D-erythritol 4-phosphate cytidylyltransferase): enables, IDA PMID:10518523
- ilvI (acetolactate synthase/acetohydroxybutanoate synthase, catalytic subunit): enables, IDA PMID:8756689; IEA
- cof (HMP-PP phosphatase): enables, IDA PMID:16990279; IBA; IEA
- ispU (ditrans,polycis-undecaprenyl-diphosphate synthase): enables, IDA PMID:12756244; IBA; IEA
- tufA (translation elongation factor Tu 1): enables, IDA PMID:29546243; IEA
- gudD (D-glucarate dehydratase): enables, IDA PMID:11513584; IEA
- dnaT (primosomal protein DnaT): enables, IDA PMID:23418702
- purF (amidophosphoribosyltransferase): enables, IDA PMID:9333323; IEA
- rnc (RNase III): enables, IDA PMID:15699182
- nudE (ADP-sugar diphosphatase NudE): enables, IDA PMID:9452430
- yihX (alpha-D-glucose-1-phosphate phosphatase YihX): enables, IDA PMID:16990279
- cysQ (3'(2'),5'-bisphosphate nucleotidase): enables, IDA PMID:16682444; IEA
- wecA (UDP-N-acetylglucosamine--undecaprenyl-phosphate N-acetylglucosaminephosphotransferase): enables, IDA PMID:17237164; IDA PMID:18723618; IEA
- rne (ribonuclease E): enables, IMP PMID:25404697; IEA
- prs (ribose-phosphate diphosphokinase): enables, IDA PMID:9125530; IEA
- sucA (subunit of E1(0) component of 2-oxoglutarate dehydrogenase): enables, IDA PMID:17367808
- gpt (xanthine-guanine phsophoribosyltransferase): enables, IDA PMID:9100006; IEA
- yedP (putative mannosyl-3-phosphoglycerate phosphatase): enables, IBA; IEA
- gshB (glutathione synthetase): enables, IDA PMID:6389479
- mobA (molybdenum cofactor guanylyltransferase): enables, IDA PMID:10978347
- ygdG (flap endonuclease): enables, IDA PMID:23821668; IEA
- hemB (porphobilinogen synthase): enables, IDA PMID:7819203
- tsaD (N(6)-L-threonylcarbamoyladenine synthase, TsaD subunit): enables, IDA PMID:25578970
- ycaO (ribosomal protein S12 methylthiotransferase accessory factor YcaO): enables, IDA PMID:25129028
- adk (adenylate kinase): enables, IDA PMID:19029291
- ribA (GTP cyclohydrolase 2): enables, IDA PMID:16115872
- yigL (phosphosugar phosphatase YigL): enables, IDA PMID:16990279; IBA; IEA
- ulaD (3-keto-L-gulonate-6-phosphate decarboxylase UlaD): enables, IDA PMID:11900527; IEA
- yqaB (fructose-1-phosphate phosphatase YqaB): enables, IDA PMID:16990279
- groL (chaperonin GroEL): enables, IDA PMID:8564544
- nadE (NH3-dependent NAD(+) synthetase): enables, IDA PMID:15699042
- galK (galactokinase): enables, IDA PMID:13977183; IEA
- panB (3-methyl-2-oxobutanoate hydroxymethyltransferase): enables, IDA PMID:6463; IBA
- rppH (RNA pyrophosphohydrolase): enables, IDA PMID:25657011
- lysU (lysyl-tRNA synthetase): enables, IDA PMID:10913247; IEA
- aphA (acid phosphatase/phosphotransferase): enables, IDA PMID:14687572
- serS (serine--tRNA ligase): enables, IDA PMID:17889423
- suhB (Nus factor SuhB): enables, IDA PMID:10747806; IDA PMID:8002619
- yieH (6-phosphogluconate phosphatase): enables, IDA PMID:16990279
- pdxK (pyridoxine/pyridoxal/pyridoxamine kinase): enables, IDA PMID:16740960; IEA
- selD (selenide, water dikinase): enables, IDA PMID:22081394; IEA
- dmlA (D-malate/3-isopropylmalate dehydrogenase (decarboxylating)): enables, IDA PMID:25160617; IEA
- hpt (hypoxanthine phosphoribosyltransferase): enables, IDA PMID:12070315; IDA PMID:692401; IBA
- dut (dUTP diphosphatase): enables, IDA PMID:11257499; IDA PMID:8798636; IEA; IBA
- proB (glutamate 5-kinase): enables, IDA PMID:16337196; IDA PMID:17069808; IDA PMID:17321544
- pyrE (orotate phosphoribosyltransferase): enables, IDA PMID:2419315; IDA PMID:7050303; IDA PMID:8620002; IEA
- speG (spermidine N-acetyltransferase): enables, IDA PMID:23908034; IEA
- nadR (DNA-binding transcriptional repressor/NMN adenylyltransferase NadR): enables, IDA PMID:10464228
- ilvC (ketol-acid reductoisomerase (NADP(+))): enables, IDA PMID:23036858; IDA PMID:2653423; IDA PMID:27136273; IEA
- gph (phosphoglycolate phosphatase): enables, IDA PMID:13129953
- hslV (peptidase component of the HslVU protease): enables, IDA PMID:10693812
- otsB (trehalose-6-phosphate phosphatase): enables, IDA PMID:16990279; IEA
- pfkA (6-phosphofructokinase 1): enables, IDA PMID:1445885
- hipA (serine/threonine-protein kinase toxin HipA): enables, IDA PMID:19150849
- ribB (3,4-dihydroxy-2-butanone-4-phosphate synthase): enables, IDA PMID:11687623; IEA
- poxB (pyruvate oxidase): enables, IDA PMID:6286628; IEA
- entC (isochorismate synthase EntC): enables, IDA PMID:20079748
- valS (valine--tRNA ligase): enables, IDA PMID:805132
- serB (phosphoserine phosphatase): enables, IDA PMID:14086727; IBA
- cas3 (CRISPR-associated endonuclease/helicase Cas3): enables, EXP PMID:21699496
- menA (1,4-dihydroxy-2-naphthoate octaprenyltransferase): enables, IDA PMID:949474
- rhmD (L-rhamnonate dehydratase): enables, IBA; IEA
- pck (phosphoenolpyruvate carboxykinase (ATP)): enables, IDA PMID:8448184
- metK (methionine adenosyltransferase): enables, IDA PMID:6251075; IEA
- mocA (molybdenum cofactor cytidylyltransferase): enables, IDA PMID:19542235
- prpB (2-methylisocitrate lyase): enables, IDA PMID:12706720; IDA PMID:15723538; IEA
- sbcB (exodeoxyribonuclease I): enables, IDA PMID:11101894; IDA PMID:18219121; IDA PMID:18591666; IDA PMID:20018747; 1 more
- trmD (tRNA m(1)G37 methyltransferase): enables, IDA PMID:25219964
- nudC (RNA decapping hydrolase): enables, IDA PMID:27561816; IEA
- tktA (transketolase 1): enables, IDA PMID:31695144
- galU (UTP--glucose-1-phosphate uridylyltransferase): enables, IDA PMID:4284510
- lacZ (beta-galactosidase): enables, IDA PMID:11045615; IDA PMID:4625429; IEA
- thiE (thiamine phosphate synthase): enables, IDA PMID:4580841; IEA
- thyA (thymidylate synthase): enables, IDA PMID:23611499
- mutT (8-oxo-dGTP diphosphatase): enables, IDA PMID:8294428
- kdsB (3-deoxy-manno-octulosonate cytidylyltransferase): enables, IDA PMID:19815542
- pabB (aminodeoxychorismate synthase subunit 1): enables, IDA PMID:2251281
- ugpQ (glycerophosphodiester phosphodiesterase UgpQ): enables, IDA PMID:18083802
- ppsA (phosphoenolpyruvate synthetase): enables, IDA PMID:4383554
- gmhB (D-glycero-beta-D-manno-heptose-1,7-bisphosphate 7-phosphatase): enables, IDA PMID:20050699
- glnE (fused glutamine synthetase deadenylase/glutamine synthetase adenylyltransferase): enables, IDA PMID:4920894; IDA PMID:4934180; IEA
- dinB (DNA polymerase IV): enables, IDA PMID:23525461; IEA
- nudK (GDP-mannose hydrolase): enables, IDA PMID:21638333
- yjjX (inosine/xanthosine triphosphatase): enables, IDA PMID:16216582
- leuB (3-isopropylmalate dehydrogenase): enables, IDA PMID:9003442; IEA
- pfkB (6-phosphofructokinase 2): enables, IDA PMID:16866375
- umpH (UMP phosphatase): enables, IDA PMID:16430214
- hxpB (hexitol phosphatase B): enables, IDA PMID:16990279; IEA
- phoU (negative regulator of the pho regulon): enables, IDA PMID:24563032
- ppa (inorganic pyrophosphatase): enables, IDA PMID:8664256; IEA; IBA
- rdgB (dITP/XTP pyrophosphatase): enables, IDA PMID:12297000
- glcB (malate synthase G): enables, IBA
- menD (2-succinyl-5-enolpyruvyl-6-hydroxy-3-cyclohexene-1-carboxylate synthase): enables, IDA PMID:17760421; IEA
- aceE (pyruvate dehydrogenase E1 component): enables, IDA PMID:11955070; IEA
- hxpA (hexitol phosphatase A): enables, IDA PMID:16990279
- glgC (glucose-1-phosphate adenylyltransferase): enables, IDA PMID:1648099
- aroL (shikimate kinase 2): enables, IDA PMID:3001029; IEA
- idi (isopentenyl-diphosphate Delta-isomerase): enables, IDA PMID:16939278
- apt (adenine phosphoribosyltransferase): enables, IDA PMID:4328693
- eno (enolase): enables, IDA PMID:16516921; IEA
- yigB (5-amino-6-(5-phospho-D-ribitylamino)uracil phosphatase): enables, IDA PMID:16990279
- ybjI (5-amino-6-(5-phospho-D-ribitylamino)uracil phosphatase): enables, IDA PMID:16990279; IBA; IEA
- yrfG (purine nucleotidase): enables, IDA PMID:16990279
- nudF (ADP-sugar pyrophosphatase): enables, IDA PMID:10542272
- glmU (fused N-acetylglucosamine-1-phosphate uridyltransferase and glucosamine-1-phosphate acetyltransferase): enables, IDA PMID:8083170; IEA
- dosP (oxygen-sensing c-di-GMP phosphodiesterase DosP): enables, IMP PMID:14551206
- nudB (dihydroneopterin triphosphate diphosphatase): enables, IDA PMID:4362677
- hslU (ATPase component of the HslVU protease): enables, IDA PMID:10693812
- yidA (sugar phosphatase YidA): enables, IDA PMID:16990279; IBA; IEA
- entB (enterobactin synthase component B): enables, IDA PMID:16632253
- thiL (thiamine monophosphate kinase): enables, IDA PMID:4567662; IEA
- speA (biosynthetic arginine decarboxylase): enables, IDA PMID:4571773

Genes annotated directly: enables, IEA (61):
- ackA (acetate kinase)
- acpS (holo-)
- acpT (holo-)
- aroK (shikimate kinase 1)
- bidA (dethiobiotin synthetase BidA)
- cca (fused CCA tRNA nucleotidyltransferase/phosphohydrolase)
- cpsG (phosphomannomutase)
- deoB (phosphopentomutase)
- dgoD (D-galactonate dehydratase)
- dgt (dGTP triphosphohydrolase)
- dxs (1-deoxy-D-xylulose-5-phosphate synthase)
- entD (phosphopantetheinyl transferase EntD)
- fbp (fructose-1,6-bisphosphatase 1)
- garL (alpha-dehydro-beta-deoxy-D-glucarate aldolase)
- gcl (glyoxylate carboligase)
- glmM (phosphoglucosamine mutase)
- hisG (ATP phosphoribosyltransferase)
- icd (isocitrate dehydrogenase)
- ilvB (acetohydroxy acid synthase I subunit IlvB)
- ilvD (dihydroxy-acid dehydratase)
- kdpB (K(+) transporting P-type ATPase subunit KdpB)
- lysS (lysine--tRNA ligase)
- menC (o-succinylbenzoate synthase)
- murE (UDP-N-acetylmuramoyl-L-alanyl-D-glutamate--2,6-diaminopimelate ligase)
- nfi (endonuclease V)
- nudI (pyrimidine deoxynucleotide diphosphatase NudI)
- nudL (putative NUDIX hydrolase with low 3-phosphohydroxypyruvate phosphatase activity)
- obgE (GTPase ObgE)
- pdxA (4-hydroxythreonine-4-phosphate dehydrogenase)
- pdxY (pyridoxal kinase 2)
- pgm (phosphoglucomutase)
- pheS (phenylalanine--tRNA ligase)
- pheT (phenylalanine--tRNA ligase subunit beta)
- pnp (polynucleotide phosphorylase)
- ppc (phosphoenolpyruvate carboxylase)
- purA (adenylosuccinate synthetase)
- purT (phosphoribosylglycinamide formyltransferase 2)
- pykA (pyruvate kinase 2)
- pykF (pyruvate kinase 1)
- queE (putative 7-carboxy-7-deazaguanine synthase QueE)
- recB (exodeoxyribonuclease V subunit RecB)
- rnhA (ribonuclease HI)
- rpoC (RNA polymerase subunit beta')
- rspA (mandelate racemase/muconate lactonizing enzyme family protein RspA)
- rusA (crossover junction endodeoxyribonuclease RusA)
- ruvC (crossover junction endodeoxyribonuclease RuvC)
- selO (protein adenylyltransferase SelO)
- srkA (stress response kinase A)
- sucC (succinyl-CoA synthetase subunit beta)
- tatD (3' -> 5' ssDNA/RNA exonuclease TatD)
- thiM (hydroxyethylthiazole kinase)
- topB (DNA topoisomerase III)
- trpD (anthranilate synthase subunit TrpD)
- ttcA (tRNA cytosine(32) 2-sulfurtransferase TtcA)
- tufB (translation elongation factor Tu 2)
- upp (uracil phosphoribosyltransferase)
- xylA (xylose isomerase)
- yegS (lipid kinase YegS)
- yfaU (2-keto-3-deoxy-L-rhamnonate aldolase)
- yhfW (putative mutase YhfW)
- yieE (putative phosphopantetheinyl transferase)

Complexes and other annotated entities (1):
- MutS DNA mismatch repair complex: enables, IDA PMID:1651234
